Relations of Homo sapiens ZNF510 in curated interaction databases, through Pathway Commons

ZNF510 interacts with APC (IntAct/BioGRID) [PMID 24412244]; AURKA (IntAct/BioGRID) [PMID 24412244]; BRAF (IntAct/BioGRID) [PMID 24412244]; BUB1 (IntAct/BioGRID) [PMID 24412244]; CCND1 (IntAct/BioGRID) [PMID 24412244]; CDH1 (IntAct/BioGRID) [PMID 24412244]; CDK11A (IntAct/BioGRID) [PMID 23602568]; CTNNA1 (IntAct/BioGRID) [PMID 24412244]; DLC1 (IntAct/BioGRID) [PMID 24412244]; EGFR (IntAct/BioGRID) [PMID 24412244]; FBXW7 (IntAct/BioGRID) [PMID 24412244]; GABARAP (IntAct) [PMID 20562859]; KIAA1549 (BioGRID) [PMID 24412244]; MLH3 (IntAct/BioGRID) [PMID 24412244]; MSH2 (IntAct/BioGRID) [PMID 24412244]; ODC1 (IntAct/BioGRID) [PMID 24412244]; PDGFRL (IntAct/BioGRID) [PMID 24412244]; PTPN12 (IntAct/BioGRID) [PMID 24412244]; PTPRJ (IntAct/BioGRID) [PMID 24412244]; SMAD1 (IntAct/BioGRID/HPRD) [PMID 15231748]; SMAD2 (IntAct/BioGRID) [PMID 24412244]; SMAD4 (IntAct/BioGRID) [PMID 24412244]; STK11 (IntAct/BioGRID) [PMID 24412244]; TGFBR2 (IntAct/BioGRID) [PMID 24412244].